Organism: Caenorhabditis elegans
Source: Alliance of Genome Resources curated wild-type expression

Genes expressed here (1):
- glna-1 (glutaminase): (Nematoda Life Stage, in situ reporter) PMID:11997343

Structure: mc2DR
Pharyngeal marginal cell
Identifier: WBbt:0004297
Parent terms: is a mc2
